Organism: Rattus norvegicus
Source: miEAA, miRWalk GO mature

microRNAs (1):
- rno-miR-1-3p

microRNA set: GO0021537 telencephalon development
